Organism: Homo sapiens
Source: Enrichr library Rare Diseases AutoRIF Gene Lists
Set type: genes associated with a disease
Resource: https://amp.pharm.mssm.edu/geneshot/

Genes (115):
ADM AFM AGA ANG ASAH1 BAX BCL2 BCL2L1 BDNF BICD2 C2 C3 C5 C6 C7 C9orf72 CA2 CAPS CASP3 CAST CBS CD4 CFTR CHAT CHCHD10
CIC CNTF COIL DCN DCPS DCTN1 DDX20 DMD DYNC1H1 EXOSC3 FAS FBXO32 FES FGF2 FMR1 FUS GAN GARS1 GDNF GEM GEMIN2 GEMIN4 GEMIN5 GEMIN6 GEMIN7
GFAP GPI GTF2H2 HNRNPA2B1 HP HSPB1 HSPB8 HTRA2 HTT IGF1 IGHMBP2 KIT LBP LMNA MAL MAP1B MARCO MOS MSC MTM1 MTOR MYC NAIP NAPB NAV1
NGF NMS NUCLEOLIN PAX7 PGD PIP PLS3 PMP22 POMC PRKN PRMT5 PTEN REN RHO RHOA SCO2 SETX SLA SMN1 SMN2 SNRPF SNRPN SOD1 SQSTM1 SRI
STAM STAR STS TARDBP TG TIA1 TNF TRA2B TRH TRIM63 TRPV4 UBA1 VAPB VRK1 ZPR1

Gene list: Spinal muscular atrophy
